Organism: Homo sapiens
Source: Enrichr library PhenGenI Association 2021
Set type: genes mapped to variants associated with a trait
Resource: https://www.ncbi.nlm.nih.gov/gap/phegeni

Genes (32):
ARAP2, CNTNAP5, CREB5, DAPL1, DNAH11, HMCN1, HNF4G, HSP90AB2P, KC6, LINC01111, LRRC4C, MARK2P16, MGAT5, NCKAP5, NPM1P1, NPVF, NRXN1, OR10J4, OR10J5, PRG4, RNA5SP102, RNA5SP156, RPL17P45, RPL18P8, RPL31P31,
RPL7AP22, SAP130, SEC63P2, SNRPD2P1, SPIDR, UBA52P1, YWHAZP2

Gene list: Assertiveness
